# HOXD11 (homeobox D11)

Organism: Homo sapiens
Source: ChEA3 tissue library, adipose
Content: genes co-expressed with the factor in samples of this tissue

Co-expressed genes (300):
HOXD10, NUSAP1, HS3ST6, RP11-57B24.1, TP73, CDT1, ZNF488, CTD-2116N17.1, E2F1, ASF1B, CDK1, DTL, UBE2T, AC006011.4, TYMS, MYBL2, MCM4, CAB39P1, GBX2, MCM2, HMMR, CENPU, CENPM, PTTG1, RP11-350O14.18,
TROAP, ATAD2, TCF19, RAD54L, PBK, ZNF732, SMIM45, NPPB, ELOVL2, TAF7L, RP1-85D24.1, DEPDC1, NKX2-5, NCAPD2, FOXM1, KIF11, HMSD, RFC5, E2F8, GTSE1, RP11-248C1.4, MELK, PRC1, UBE2C, CCNE2,
SNX18P27, SMC4, CEP55, CCNB2, FSTL1, CENPS-CORT, ZNF367, ALG1L7P, CKAP2L, ZWINT, RIBC2, HASPIN, ORC1, MCM5, UBA52P6, CDC6, MKI67, TEX15, MLNR, PXDN, CKAP2, POLA2, NEIL3, AC009133.22, RRM2,
ANKRD2, TTK, KIF2C, RAD51AP1, PLK4, FANCA, ZNF849P, FBXO5, KIF15, SPAG5, GPR19, BUB1, AC006987.5, CDC20, RP11-212D19.4, RFC2, KIFC1, FOXL2, TPX2, NEK2, CHRM4, TFDP1, AC015977.5, EME1, CENPK,
TRIM15, RHBDL3, KPNA2, FANCI, MICB, NCAPD3, RAD51, RP11-305M3.2, SKA3, CDCA8, PLK1, WDHD1, TUBG1, ENO2, SACK1D, TACC3, MASTL, RMI2, PIANP, AC006499.7, PRAMEF34P, KNSTRN, GINS2, RP11-296L22.7, FAM163B,
KIF23, APOBEC3C, FAM111B, KIF14, CSE1L, NCAPG, KIF20B, NEMP1, CHRNA3, HAUS1P2, MCM6, BLM, BTG4, HMGN2P9, DDIAS, NACAD, DYNC2I2, RBBP8, POLE2, RRM1, TRIM49B, GAPDH, TOP2A, ANLN, CERS1,
LHX3, PRR11, AURKA, RUMY3, CENPF, JPT2, C21orf58, MCM10, CDC45, MCM3, CENPA, KIF18A, RP4-655L22.4, SLBP, CDC25A, RBMY1HP, RACGAP1, NPM1P17, KIF20A, RPL13AP20, CD70, AP000889.1, KHDC1L, CENPO, CHST14,
RP11-426K3.1, RP11-472G23.3, CENPE, CMTM1, STMN1, ITM2C, NT5DC4, CDCA5, PRIM1, TRIP13, NUF2, RBL1, KIF24, AC092568.1, TICRR, RP13-177J6.3, KIF18B, MYL6P1, GOLGA8VP, HJURP, MIF, C1QL4, AC009274.6, KIF4A, ERFE,
RP11-381E24.1, GMPS, SHISA8, CDC7, TK1, OR10AE1P, CDC25C, PEBP1P1, ACRV1, DLGAP5, CDKN3, SNRPD2P2, FEN1, C1QL1, PIMREG, WDR54, LRRC26, CCNA2, RPL29P19, CDK2, TMEM106C, CDCA7, PCNA, RAD54B, OXCT2,
CDCA7L, PIP5K1A, ECT2, SUSD3, BUB1B, SYT10, PARPBP, CENPH, NRM, CDKN2A, CFAP144, KRT18P23, TEDC2, CTD-2302E22.1, ESPL1, AC093142.2, RP11-564D11.3, RUMY2, GCK, RDM1, FNDC10, ACTB, LMNB1, GMNN, SGO2,
INCENP, POC1A, ERCC6L, ARL2BPP10, MSH2, NIPAL4, CAMK2N2, RFC4, GANAB, GPR87, CDIP1, FANCG, FOXE1, CSH2, ESCO2, KATNBL1P3, CASKIN1, RP11-566K11.2, VN1R46P, TPI1, BNIP3P6, SMIM11P1, FTLP12, CTD-2267D19.4, GAGE12E,
POLA1, IPO9, RP11-466P24.5, CIT, DEK, CCL7, CDCA4, OXCT2P1, TP53, RP11-816B4.1, CCHCR1, SLC35E1P1, GPR3, RP11-40F6.1, CLSTN1, CCL3L1, ASPM, NTAN1P3, NUP188, PKMYT1, PDLIM1, FAM169A, NDC80, TUBA1B, KCNAB3
